microRNA set: GFPT1
Species: Homo sapiens
Database: miEAA, miRTarBase mature

microRNAs (85):
hsa-miR-4452, hsa-miR-3620-3p, hsa-miR-1281, hsa-miR-4430, hsa-miR-330-3p, hsa-miR-4755-3p, hsa-miR-1304-3p, hsa-miR-4306, hsa-miR-5689, hsa-miR-2113, hsa-miR-181b-2-3p, hsa-miR-302c-5p, hsa-miR-769-5p, hsa-miR-452-3p, hsa-miR-19a-3p, hsa-miR-6751-3p, hsa-miR-7114-3p, hsa-miR-1229-3p, hsa-miR-6782-3p, hsa-miR-504-3p, hsa-miR-888-3p, hsa-miR-561-3p, hsa-miR-185-5p, hsa-miR-3194-3p, hsa-miR-4768-5p,
hsa-miR-431-5p, hsa-miR-4463, hsa-miR-335-5p, hsa-miR-485-5p, hsa-miR-3660, hsa-miR-3065-5p, hsa-miR-6864-3p, hsa-miR-383-3p, hsa-miR-4303, hsa-miR-6865-3p, hsa-miR-6784-3p, hsa-miR-3529-3p, hsa-miR-302b-5p, hsa-miR-1180-5p, hsa-miR-3163, hsa-miR-4786-5p, hsa-miR-5586-3p, hsa-miR-183-3p, hsa-miR-19b-3p, hsa-miR-16-5p, hsa-miR-27b-5p, hsa-miR-3680-5p, hsa-miR-6862-3p, hsa-miR-3135b, hsa-miR-302d-5p,
hsa-miR-4282, hsa-miR-5007-5p, hsa-miR-34a-5p, hsa-miR-3672, hsa-miR-4477b, hsa-miR-6833-3p, hsa-miR-646, hsa-miR-129-5p, hsa-miR-548at-5p, hsa-miR-2277-3p, hsa-miR-4526, hsa-miR-181b-3p, hsa-miR-4280, hsa-miR-4762-3p, hsa-miR-5691, hsa-miR-6511a-3p, hsa-miR-122-5p, hsa-miR-7161-5p, hsa-miR-541-5p, hsa-miR-140-3p, hsa-miR-218-5p, hsa-miR-6873-3p, hsa-miR-6511b-3p, hsa-miR-4420, hsa-miR-3912-5p,
hsa-miR-924, hsa-miR-141-5p, hsa-miR-3652, hsa-miR-1199-5p, hsa-miR-34b-3p, hsa-miR-4644, hsa-miR-6805-3p, hsa-miR-8055, hsa-miR-548u, hsa-miR-590-3p
